# pyrimidine dimer repair

Organism: Aspergillus nidulans FGSC A4
Source: Gene Ontology annotations
Aspect: biological process
Evidence codes: IBA biological aspect of ancestor; IEA electronic annotation

The repair of UV-induced T-T, C-T and C-C dimers.

Genes annotated directly (1):
- ANIA_00604 (UV-endonuclease UVE-1): involved in, IBA; IEA

Further genes annotated to more specific terms (1):
ANIA_00387

Identifier: GO:0006290
Parent terms: is a DNA repair
Child terms with annotated genes: photoreactive repair (1)
